Organism: Danio rerio
Source: Alliance of Genome Resources disease annotations
Evidence codes: IEA electronic annotation

Associated genes (2):
- hmox1b (heme oxygenase 1b): marker via orthology, IEA based on HMOX1 (Hsa)
- hmox1a (heme oxygenase 1a): marker via orthology, IEA based on HMOX1 (Hsa)

Further genes annotated to more specific terms (1):
flcn

Disease: pneumothorax
A pleural disease that is characterized as an abnormal collection of air in the pleural space between the lung and the chest wall.
Identifier: DOID:1673
Synonyms: pressure pneumothorax; spontaneous pneumothorax; tension pneumothorax
Parent terms: is a pleural disease
Child terms with annotated genes: primary spontaneous pneumothorax (1)
